Alpers-Huttenlocher syndrome
Saccharomyces cerevisiae S288C, Alliance of Genome Resources disease annotations

A mitochondrial DNA depletion syndrome that is characterized by a clinical triad of psychomotor retardation, intractable epilepsy, and liver failure in infants and young children, and has material basis in autosomal recessive inheritance of homozygous or compound heterozygous mutation in the nuclear gene encoding mitochondrial DNA polymerase gamma (POLG) on chromosome 15q26.

Identifier: DOID:0080122
Synonyms: Alper's disease; Alper's syndrome; Alper disease; Alpers' disease or gray-matter degeneration; Alpers diffuse degeneration of cerebral gray matter with hepatic cirrhosis; Alpers disease
Parent terms: is a autosomal recessive disease; is a mitochondrial DNA depletion syndrome; is a cerebral degeneration; is a liver cirrhosis; is a mitochondrial encephalomyopathy; is a Demyelinating Autoimmune Diseases, CNS
Evidence codes: IEA electronic annotation; ISS sequence or structural similarity

Associated genes (2):
- MIP1 (DNA-directed DNA polymerase gamma MIP1): implicated via orthology, IEA based on POLG (Hsa), Polg (Rno); IEA based on POLG (Hsa), PolG1 (Dme) | implicated, ISS based on POLG (Hsa) PMID:24398692; ISS based on POLG (Hsa) PMID:25914719
- AQY1 (Aqy1p): marker via orthology, IEA based on AQP4 (Hsa)
